# decreased sphingosine level

Organism: Mus musculus
Source: Mouse Genome Informatics, Mammalian Phenotype annotations of single-gene genotypes

decreased concentrations of sphingosine, an 18-carbon amino alcohol with an unsaturated hydrocarbon chain, which forms a primary part of sphingolipids, a class of cell membrane lipids that include sphingomyelin, an important phospholipid

Genes whose perturbation gives this phenotype (4):
- Acer1 (alkaline ceramidase 1): Acer1<tm1a(EUCOMM)Wtsi>/Acer1<tm1a(EUCOMM)Wtsi> PMID:27126290
- Mfsd2b (MFSD2 lysolipid transporter B, sphingolipid): Mfsd2b<tm1a(KOMP)Wtsi>/Mfsd2b<tm1a(KOMP)Wtsi> PMID:29045386
- Nipal4 (NIPA-like domain containing 4): Nipal4<tm1Akih>/Nipal4<tm1Akih> PMID:29174370
- Spns2 (SPNS lysolipid transporter 2, sphingosine-1-phosphate): Spns2<tm1Tni>/Spns2<tm1Tni> PMID:22723910

Identifier: MP:0020117
Parent terms: is a decreased lipid level; is a abnormal sphingosine level
